# Apolipoproteins E

Organism: Homo sapiens
Source: Harmonizome dataset dbGAP Gene-Trait Associations
Set type: trait
Association: gene-trait associations curated from genetic association studies
Measurement: genetic association by data aggregation from genome-wide association and other genetic association studies

disease cluster belonging to disease group metabolic (Genetic Association Database)

Genes (8):
BORA AFF3 SGCZ SHC4 MTUS1 PDE4B NKAIN2 TENM1
